# TG(24:1(15Z)/18:3(6Z,9Z,12Z)/18:3(9Z,12Z,15Z))

Organism: Homo sapiens
Source: Harmonizome dataset HMDB Metabolites of Enzymes
Set type: metabolite
Association: protein-metabolite associations by manual literature curation
Measurement: association by literature curation

Genes (34):
APOA1, APOA4, APOA5, APOB, APOC3, APOE, CD36, CEL, CES1, CETP, CPT1A, CPT1B, CPT2, DGAT1, DGAT2, LIPA, LIPC, LIPE, LIPF, LIPG, LPL, MGLL, MOGAT1, MOGAT2, MOGAT3,
MTTP, P4HB, PLB1, PNLIP, PNLIPRP1, PNLIPRP2, PNPLA3, PNPLA4, SLC27A1

Link: http://www.hmdb.ca/metabolites/HMDB52182
